Organism: Homo sapiens
Source: Enrichr library Rummagene signatures
Set type: gene sets mined from supplementary tables of open-access papers
Resource: https://rummagene.com/

Labelled up (101):
- IRF9 (interferon regulatory factor 9)
- TEP1 (telomerase associated protein 1)
- TSPAN8 (tetraspanin 8)
- KLF4 (KLF transcription factor 4)
- MT2A (metallothionein 2A)
- COL17A1 (collagen type XVII alpha 1 chain)
- PSG9 (pregnancy specific beta-1-glycoprotein 9)
- LGALS9 (galectin 9)
- PSG4 (pregnancy specific beta-1-glycoprotein 4)
- GPX3 (glutathione peroxidase 3)
- SDC4 (syndecan 4)
- PSG3 (pregnancy specific beta-1-glycoprotein 3)
- IL1R2 (interleukin 1 receptor type 2)
- TFF1 (trefoil factor 1)
- GSN (gelsolin)
- ITGB4 (integrin subunit beta 4)
- MXI1 (MAX interactor 1, dimerization protein)
- F3 (coagulation factor III, tissue factor)
- KRT17 (keratin 17)
- LGALS3 (galectin 3)
- CFB (complement factor B)
- VCAN (versican)
- CEACAM7 (CEA cell adhesion molecule 7)
- COL1A1 (collagen type I alpha 1 chain)
- FYN (FYN proto-oncogene, Src family tyrosine kinase)
- MUC5B (mucin 5B, oligomeric mucus/gel-forming)
- CA9 (carbonic anhydrase 9)
- CEACAM5 (CEA cell adhesion molecule 5)
- PSG7 (pregnancy specific beta-1-glycoprotein 7)
- NDRG1 (N-myc downstream regulated 1)
- NCOR2 (nuclear receptor corepressor 2)
- RARRES1 (retinoic acid receptor responder 1)
- CAPZB (capping actin protein of muscle Z-line subunit beta)
- AKAP13 (A-kinase anchoring protein 13)
- EFNA1 (ephrin A1)
- ANG (angiogenin)
- PSG1 (pregnancy specific beta-1-glycoprotein 1)
- IL4R (interleukin 4 receptor)
- SELENOW (selenoprotein W)
- F5 (coagulation factor V)
- HLA-DRB1 (major histocompatibility complex, class II, DR beta 1)
- DSC2 (desmocollin 2)
- AK3 (adenylate kinase 3)
- IFITM2 (interferon induced transmembrane protein 2)
- HLA-DRB5 (major histocompatibility complex, class II, DR beta 5)
- SEMA4D (semaphorin 4D)
- ZFP36 (ZFP36 zinc finger CCCH-type)
- TAGLN (transgelin)
- FGG (fibrinogen gamma chain)
- SLPI (secretory leukocyte peptidase inhibitor)
- PSG6 (pregnancy specific beta-1-glycoprotein 6)
- CEACAM6 (CEA cell adhesion molecule 6)
- SERPINB5 (serpin family B member 5)
- CAPG (capping actin protein, gelsolin like)
- IGFBP3 (insulin like growth factor binding protein 3)
- JUNB (JunB proto-oncogene, AP-1 transcription factor subunit)
- FGB (fibrinogen beta chain)
- ALOX5 (arachidonate 5-lipoxygenase)
- ANXA8L1 (annexin A8 like 1)
- PLAUR (plasminogen activator, urokinase receptor)
- FOS (Fos proto-oncogene, AP-1 transcription factor subunit)
- PYGB (glycogen phosphorylase B)
- ADD3 (adducin 3)
- ABLIM1 (actin binding LIM protein 1)
- CDH1 (cadherin 1)
- CDK10 (cyclin dependent kinase 10)
- GPX1 (glutathione peroxidase 1)
- CD44 (CD44 molecule (IN blood group))
- LAMB3 (laminin subunit beta 3)
- DDR1 (discoidin domain receptor tyrosine kinase 1)
- DSP (desmoplakin)
- CEACAM1 (CEA cell adhesion molecule 1)
- MUC1 (mucin 1, cell surface associated)
- S100A2 (S100 calcium binding protein A2)
- SFN (stratifin)
- HLA-DRB4 (major histocompatibility complex, class II, DR beta 4)
- SERPINF1 (serpin family F member 1)
- CHD4 (chromodomain helicase DNA binding protein 4)
- SERPINA1 (serpin family A member 1)
- OAS1 (2'-5'-oligoadenylate synthetase 1)
- IFIT3 (interferon induced protein with tetratricopeptide repeats 3)
- POLR2A (RNA polymerase II subunit A)
- C4BPA (complement component 4 binding protein alpha)
- CIB1 (calcium and integrin binding 1)
- ANXA8 (annexin A8)
- ALDH2 (aldehyde dehydrogenase 2 family member)
- LGALS4 (galectin 4)
- LGALS9C (galectin 9C)
- SERPINA3 (serpin family A member 3)
- MT1X (metallothionein 1X)
- PSG8 (pregnancy specific beta-1-glycoprotein 8)
- IFITM3 (interferon induced transmembrane protein 3)
- MMP2 (matrix metallopeptidase 2)
- CDH17 (cadherin 17)
- LGALS9B (galectin 9B)
- CFD (complement factor D)
- ZYX (zyxin)
- IGFBP7 (insulin like growth factor binding protein 7)
- HLA-DRB3 (major histocompatibility complex, class II, DR beta 3)
- LAMA3 (laminin subunit alpha 3)
- EPCAM (epithelial cell adhesion molecule)

Set: PMC193633-gb-2003-4-7-r46-s3.xls-Terms With Genes Up T A549-Gene
Study: PMC193633
